# carcinoma, squamous cell; inflammation; mouth neoplasms; thrombosis

Organism: Homo sapiens
Source: Harmonizome dataset GAD Gene-Disease Associations
Set type: disease
Association: gene-disease associations curated from genetic association studies
Measurement: genetic association by data aggregation from genome-wide association and other genetic association studies

disease cluster belonging to disease group cancer (Genetic Association Database)

Genes (8):
ACE, CPB2, ITGB3, MMP1, MMP3, MMP9, TIMP2, VEGFA
